Organism: Xenopus laevis
Source: Gene Ontology annotations
Aspect: molecular function
Evidence codes: IDA direct assay; IEA electronic annotation; ISS sequence or structural similarity

Genes annotated directly (1):
- nudt16.L (nudix hydrolase 16 L homeolog): enables, IDA PMID:15053875; IDA PMID:17567574; ISS

Genes annotated directly: enables, ISS (15):
nudt19.L, gnai1.S, wrn.L, dxo.L, foxk2.L, cdc123.S, tdp2.S, enosf1.S, tesc.L, nlk.2.S, ran.L, farsa.S, farsa.L, gss.L, fignl1.L

Genes annotated directly: enables, IEA (104):
irak4.L hacl1.L idh3a.L adss1.S wee2.L atp8b4.S nudt7.L rnaseh1.L pgm2l1.L fen1.L XB5961849.L dctpp1.L comt.S ppa1.S pgm3.L thg1l.L eno3.L rps6ka5.L prps2.L idh3b.S wee2.S atp11b.L rps6ka2.S map2k7.L pkm.S
mast1.L adss1.L comt.2.S atp8a1.L ppa1.L idh1.L dut.S pklr.L atp11c.L wee1.S map3k7.L atp8b1.S idh2.L pklr.S map2k7.S ppm1b.S ppa2.L wee1.L map3k7.S rps6ka4.L adprhl1.L mtg2.L atp8b3.L atp10a.L atp11c.S
prps1.L abl1.S abl2.S prpsap1.S enoph1.S atp8b4.L sucla2.L rps6ka1.L rps6ka6.S pgm1.S dut.L mast3.S adprh.S farsb.L atp8a1.S nt5c3a.L atp10b.L ilvbl sucla2.S rnaseh1.S itpk1.L atp11a.L abl2.L pkm.L adss2.L
ppa2.S atp9b.L suclg2.L idh3a.S ppm1b.L map3k20.L mast2.S aasdhppt.S prps2.S idh1.S rps6ka3.L pgm1.L idh2.S atp11a.S gtpbp10.S idh3g.S adprhl1.S fen1.S prpsap1.L mast3.L dis3l2.L dis3l2.S ppm1a.S eno1.L eno1.S
cib2.L cib2.S eno4.L mast4.S

GO term: magnesium ion binding
Binding to a magnesium (Mg) ion.
Identifier: GO:0000287
Synonyms: magnesium binding; Mg binding
Parent terms: is a metal ion binding
